TNNI3K (TNNI3 interacting kinase)
Homo sapiens, KEA3, HIPPIE library

Content: binding partners from HIPPIE

Interacting proteins (8):
MYBPC3, ACTA1, HSP90AA1, TNNI3, FABP3, HADHB, ACTC1, AIP
